# response to glucocorticoid

Organism: Xenopus laevis
Source: Gene Ontology annotations
Aspect: biological process
Evidence codes: IEA electronic annotation

Any process that results in a change in state or activity of a cell or an organism (in terms of movement, secretion, enzyme production, gene expression, etc.) as a result of a glucocorticoid stimulus. Glucocorticoids are hormonal C21 corticosteroids synthesized from cholesterol with the ability to bind with the cortisol receptor and trigger similar effects. Glucocorticoids act primarily on carbohydrate and protein metabolism, and have anti-inflammatory effects.

Genes annotated directly (2):
- nr3c1.S (nuclear receptor subfamily 3 group C member 1 S homeolog): acts upstream of or within, IEA
- nr3c1.L (nuclear receptor subfamily 3 group C member 1 L homeolog): acts upstream of or within, IEA

Further genes annotated to more specific terms (2):
zfp36l2.L zfp36l2.S

Identifier: GO:0051384
Synonyms: response to glucocorticoid stimulus
Parent terms: is a response to corticosteroid
Child terms with annotated genes: cellular response to glucocorticoid stimulus (2)
